# leukotriene transport

Organism: Gallus gallus
Source: Gene Ontology annotations
Aspect: biological process
Evidence codes: IEA electronic annotation

The directed movement of leukotrienes into, out of or within a cell, or between cells, by means of some agent such as a transporter or pore. Leukotrienes are linear C20 endogenous metabolites of arachidonic acid (icosa-5,8,11,14-tetraenoic acid) containing a terminal carboxy function and four or more double bonds (three or more of which are conjugated) as well as other functional groups.

Genes annotated directly (2):
- ABCC1 (ATP binding cassette subfamily C member 1): involved in, IEA
- ABCC6 (ATP binding cassette subfamily C member 6): involved in, IEA

Identifier: GO:0071716
Parent terms: is a icosanoid transport
